PMID29671355-Compound-56
Homo sapiens, Probes & Drugs

Targets (5):
- HDAC1 (histone deacetylase 1): biochemical pActivity 5.32
- HDAC2 (histone deacetylase 2): biochemical pActivity 7.52
- HDAC3 (histone deacetylase 3): biochemical pActivity 7.8
- HDAC4 (histone deacetylase 4): biochemical pActivity 5.3
- HDAC7 (histone deacetylase 7): biochemical pActivity 5.39
